Organism: Mus musculus
Source: miEAA, GO Annotations indirect mature

microRNAs (3):
mmu-miR-1958, mmu-miR-421-5p, mmu-miR-7b-5p

microRNA set: positive regulation of synaptic transmission, dopaminergic (GO:0032226)
